EFM19 BREAST
Homo sapiens, Enrichr library Cancer Cell Line Encyclopedia

Set type: genes highly expressed in a cancer cell line relative to other lines
Resource: https://portals.broadinstitute.org/ccle/home

Genes (166):
ABAT ACOT6 ACTA1 ADCY4 AKTIP ALOX12 ALOX15B AMBP AMZ1 AR ARHGDIG ARL3 BMPR1B BPIFA4P BPIFB1 C17orf75 C5AR2 CACNA1D CACNA1I CAMK2B CAPS CCDC170 CCN5 CCN6 CHCHD1
CHD9 CLIC6 CMYA5 COL2A1 CPAMD8 CRABP1 CRAT CRISP1 CUX2 CXCL14 CYP2B7P DAPK2 DCPH1 DIO1 DSCAM-AS1 EFHD1 ELAPOR1 ESR1 ETNK2 F7 FBP1 FIZ1 FREM2 FRS2 GREB1
GRHL3 GRPR HDAC11 HEATR4 HOXC11 HOXC5 HSD17B1 IFT140 IGDCC3 IGFBP5 IL20 INSYN1 KAT6B KCNF1 KCNK5 KDM4B KL KLF8 KRT23 KRT32 KRT35 KRT37 LIN28A LINC00312 LMTK3
LOC100128292 LOC100131096 LOC100134229 LOC100505835 LOC100506930 LOC100507584 LOC100652860 LOC254559 LOC284379 LOC285593 LOC389332 LRRC10B LRRN2 LSM14B MAB21L4 MAGEA11 MAP6D1 MESP1 MESP2 MSL1 MUC6 NEURL1 NOD2 NR5A2 PCP4
PDE8B PEX11A PGLYRP2 PGM5 PGR PHEX PLIN5 POLR3A PP14571 PPIF PPT1 PREX1 PRSS27 PSG9 PTGER3 PTH1R PWWP3B RASL12 RBL2 RBP5 RET RHBDL3 RHOT1 RMND1 RPL28
SAG SCGB1D2 SCGB2A2 SCUBE2 SDK2 SEMA3G SFTPA2 SFXN2 SIAH2 SLC34A3 SLC7A13 SLURP1 SNED1 SPDEF SPTSSB STN1 SUSD3 TAC3 TAL1 TFF1 TFF3 TINCR TMEM121 TMEM254 TMEM52B
TMEM79 TPRN TRIM8 TRPS1 TSPYL1 TTC39A UPK1A YWHAEP7 ZNF350 ZNF577 ZNF579 ZNF581 ZNF649 ZNF710 ZNF718 ZNF784
